MYC (MYC proto-oncogene, bHLH transcription factor)
Homo sapiens, DoRothEA

Confidence scale: A (highest, curated) to E (lowest, predicted from motifs or co-expression)

Confidence A, negative mode of regulation (22):
ALDH9A1, BRD7, CCND1, CDKN1A, CDKN2B, CEBPA, CFLAR, CSDE1, DLEU1, DLEU2, DUSP1, GADD45A, GTF2H2, JUNB, LAMP1, MSN, MST1, NDRG1, PTPA, RARB, THBS1, ZFP36L1

Confidence A, positive mode of regulation (364):
ACADM, ACE, ACO2, ACOX1, ACP3, ACP5, ACTG1, ACYP2, ADCY9, AHSG, AIMP2, AKAP1, AKR1A1, ALG5, AMD1, AMPD2, AMPD3, APC, APEX1, APP, AQR, ARF1, ARF4, ARFGAP2, ARSB,
ASCL2, ASS1, ATAD3B, ATF4, ATF7, ATP1A2, ATP6V1G2, AVP, BAX, BBC3, BCL2, BCL2L12, BCL3, BLK, BMP4, BRCA1, BRCA2, BSG, C9orf43, CAD, CASP8, CASP8AP2, CASP9, CBS, CBX3,
CBX5, CCKBR, CCNA2, CCNB1, CCND2, CCNE1, CCT5, CD63, CD79B, CDC25A, CDC25C, CDK4, CDK6, CEACAM5, CHRNB1, CKS2, CLCN6, CLINT1, CLP1, CLUH, CLUL1, CMAS, COL4A1, COX7A2L, CRAT,
CRIPT, CST5, CSTB, CTSF, CXCL2, CXCR4, CXXC1, DCK, DDX11, DDX18, DDX5, DFFA, DKC1, DMAC2L, DNPH1, DPY30, DRC4, E2F1, EGR3, EIF3C, EIF4A1, EIF4B, EIF4E, EIF4EBP2, EIF5A2,
ELK1, ENO1, ENTPD7, EPB42, EPHX1, ESD, ETS2, EXOSC8, FAH, FASLG, FASN, FECH, FGF9, FGFR4, FOSL1, FOXM1, FPGS, FUT1, FXN, FXR1, GALT, GAPDH, GLA, GNL3, GOLPH3,
GPR4, GSK3B, GSTP1, H2AZ1, H4C14, HBA2, HBP1, HDAC2, HDAC3, HERC5, HERPUD1, HES1, HIF1A, HINT1, HLA-F, HMBS, HMGN2, HMOX1, HNRNPA1, HNRNPA2B1, HNRNPDL, HOXD13, HOXD3, HSD11B2, HSP90AA2P,
HSPA4, HSPA8, HSPA9, HSPD1, HSPE1, ICAM1, ID2, ID3, IER3, IL11RA, IL13, IL2, IMPA2, INSM1, INSR, IRF2, IRF3, ISG20, ITGA6, ITGB1, JUN, KIAA1586, KLF1, KLK10, LAIR1,
LAIR2, LAMB2, LBR, LDHA, LDHB, LMNA, LMX1B, LTA4H, LTB, MAGEA3, MAN2A2, MBD1, MCM7, MDM2, MEIS1, MEIS2, MELTF, MEN1, MET, METTL1, MFAP1, MGST1, MNT, MNX1, MPO,
MSH2, MTERF1, MTHFD1, MTHFR, MUC1, MYBL2, MYCL, NAP1L1, NAT10, NEFM, NFIL3, NFKBIL1, NHERF2, NID1, NIT1, NME1, NME2, NOD1, NOL7, NOP56, NOTCH4, NPM1, NR1D1, NRAS, NTHL1,
NTN3, NUCLEOLIN, NUP155, NXT1, OCA2, ODC1, PAICS, PARP1, PCBD2, PCNA, PDHA1, PER1, PEX14, PEX3, PFDN6, PHB1, PIGF, PIK3C3, PKM, PKP1, PLA2G4A, PMAIP1, POLB, POLD2, POLE3,
PPAT, PPID, PPIF, PPP1R7, PQBP1, PRDM8, PRDX3, PRKDC, PRTN3, PSEN2, PSMB1, PSMG1, PTEN, PTGER2, PTMA, QDPR, RAD51, RARA, RBBP4, RBM39, RBM8A, RCC1, RFC2, RGS2, RHOG,
RIDA, RPL10, RPL13, RPL19, RPL22, RPL23, RPL26, RPL27, RPL27A, RPL3, RPL32, RPL6, RPS15, RPS15A, RPS16, RPS19, RPS20, RPS6, SCARB1, SEC23B, SFMBT1, SFXN3, SHMT1, SIM2, SIRT1,
SLA, SLBP, SLC19A1, SLC25A28, SLC25A3, SLC28A2, SLC2A4, SLC4A2, SLIT1, SMARCAD1, SMN1, SNRPB, SNRPB2, SNRPD3, SPAST, SQSTM1, SRD5A1, SRM, SRSF1, ST3GAL1, STAT6, STMN1, SURF6, SYNGR2, TCF12,
TCIRG1, TERT, TFAP4, TFRC, TGFB1, TGFB2, TGFB3, THBS4, THRAP3, TNFRSF8, TOMM20, TOP1, TP53, TPM2, TRAP1, TSC2, TUBG2, TXN, TYMS, UBA52, UBE2C, UCP1, UCP3, UROD, UXT,
VAMP2, VEGFA, VHL, WDR36, WNT10B, WRN, WT1, YBX3, ZNF146, ZNF234, ZNF271P, ZNF304, ZNF451, ZSCAN9
